Organism: Homo sapiens
Source: GTRD 20.06 (part 8 of 9)
Method: at least one ChIP-seq meta-cluster of the factor in the promoter, -1000 to +100 bp from the transcription start site

Bound genes, continued:
ADCK1, EEF2K, TRAV13-1, ZBTB18, SMCR8, CYP4F12, RNU6-1137P, ENSG00000278013, IRF2BP2, ROMO1, NTNG2, OR4W1P, CA13, FAM13C, ENSG00000228393, ENSG00000124593, SNHG7, HNMT, CSNK2A1, LMBR1, GP9, MBOAT4, ZNF274, OXCT1, RAB24,
TSPAN32, SIGLEC15, ABCC6P2, ENSG00000228903, ACOT11, ENSG00000236790, SH3BP4, RAB6B, CEACAM16-AS1, ENSG00000256646, TFPT, PLBD2, MKRN2OS, MYL6B, GPR132, RPL5P18, PLAU, KIAA1143, SRP14P3, ENSG00000279699, ENSG00000272994, AFF4-DT, MTHFD2L, TAF11, TMEM161B,
ARIH1, LRRC49, ENSG00000230322, MTX2, NUCB2, ENSG00000261575, ENSG00000277524, TAFA4, TRAV41, PRKCH, PSMB8-AS1, WNK3, ARRB1, RAVER1, ENSG00000261423, LMO4, OTULIN-DT, OXNAD1, ZNF219, MAPK11, ENSG00000260908, MEFV, SAXO1, KCNMB4, LOC100128052,
ZNF25, TRGC2, EFNB1, AL354892.1, ERI3, CALD1, SLC22A5, SH2B2, AC006213.4, ENSG00000267740, DNAJB12, RN7SL769P, CD320, AC009065.7, FETUB, ENSG00000237319, ENSG00000270299, TGFBRAP1, SH3BGR, PRDM1, MIR7977, SLC12A5, HAUS4, FHL1P1, RNU6-119P,
NAA80, UBE3D, LOC100288073, XKR9, MRGPRF-AS1, AL360091.1, ENSG00000279119, ENSG00000283580, CIC, COG6, PPP2R2D, RNU4-9P, LPAR6, ZNF300, TUBG1, PANX1, THAP7, SLC35D1, PLCD4, PIP4K2C, GRAMD4P8, AC113398.2, RPL17P9, MRPS28, PLAC1,
KRT23, ENSG00000233483, LOC101927237, OXA1L-DT, KRT7-AS, PINK1, ENSG00000255899, TMEM150B, PDE1C, DLST, HOXA13, MCM5, IGLVV-66, UBL3, GTPBP1, AP4M1, RPL17, HAGH, RORB, RNA5SP431, XPR1, NCAPD2P1, CIAO1, FKBP6, U2SURP-AS1,
OAS1, NUP62, EDEM2, DLX2, GABPB1, AC091588.1, DMPK, ABITRAM, RIOK1, LEF1-AS1, GMCL1, AC023632.5, ESAM-AS1, RNF144A, PLEKHO1, AP003393.1, KRT18P12, AC008415.1, RPL11P3, ENSG00000274823, ABCC6P1, SNORA48, CCT2, ENSG00000268157, LHFPL3-AS1,
TRIM28, AC015712.1, UBE2V1, AC125611.3, HS3ST2, CIR1P3, PTGES3P4, SCCPDH, ENSG00000248916, PTPRA, MBD3, FAM153A, RBP1, MATCAP2, ZNF138, PKNOX2-AS1, KDSR, USP34, HSDL2, GTF2H4, AL121890.3, NRXN3, CASP5, S100A14, NAA35,
ATP2B1, ZNF529-AS1, ZNF497, METTL2A, PKP2, CD1C, PCAT7, APOL3, ENSG00000280153, B3GALNT2, KANSL2, TOMM20P2, ENSG00000258633, SLC48A1, ADGRG1, RSPH4A, AP005271.1, IGHMBP2, EPB41L5, AC009159.1, ENSG00000158747, EEF1B2P8, TSPAN1, AC016550.1, ENSG00000258704,
CEP135, MRTFB, SMC3, ENSG00000231441, CTNND1, REPIN1, RBMX, AC005759.1, RPL4P6, ENSG00000273184, KBTBD8, TUBB4B, FBXO33, PAIP1, P2RX3, PTDSS1, RAPGEFL1, ENSG00000229407, TMEM37, ENSG00000268879, AL512303.1, RNA5SP60, DEGS2, NFE4, LRIG3,
TRH, AC093821.1, AC006449.1, STAG3L3, ENSG00000279988, ARHGAP45, LNPEP, PPP2R5C, SNX19, FURIN, ENSG00000238021, AC008763.1, RNU6-166P, NIPSNAP1, SLC3A2, MTAP, ADD1, AC005261.3, FRMD6, MIR4472-2, TCEA1, ENSG00000263682, CCM2, AC051649.1, ARL16,
PPTC7, SPTBN2, NRBP2, SAP30L, AC007384.1, DCAF17, CDKN1B, SERINC5, DDR1, ERLIN2, AL390856.1, PRAME, TMEM42, KIRREL1, ENSG00000237380, ZFP82, ZNF345, GZMOP, VPS33A, MST1, FOS, ENSG00000261208, AC008569.1, C3, RALGAPA1,
SNRK, HDX, CACNB1, HMGCS1, SNORD114-14, RN7SL615P, CYRIB, XRCC6P3, AC025871.2, RPL17-C18orf32, TCEA2, LOC124900527, AC120036.4, C2orf68, OCSTAMP, ENSG00000219222, ZGRF1, SLC35C1, RPSAP13, WDR18, YRDCP1, ENSG00000253997, RNU1-47P, PCDHB8, ENSG00000241295,
RNU6-315P, LINC00523, ZSCAN18, AC090164.3, ENSG00000280416, RNF17, DCUN1D4, ENSG00000267484, AC069213.1, ENSG00000270111, TRIM37, TTF1, SLC9A3-OT1, ENSG00000233766, RCN2, ENSG00000229862, TPCN1, SLC35A2, CHFR, AC073333.1, MIR5091, SRPK2P1, AC100835.1, RPL4, ENSG00000223782,
TDRKH-AS1, TRDMT1, RNA5SP250, AC010424.3, EMG1-1, C4orf17, ATP7A, AC139530.3, SNORD59A, ENSG00000236146, SLC25A39, BAP1, TSEN15, KCMF1, ENSG00000248092, BOLA3, ENSG00000230300, DNAJC15, AKAP9, Z95114.4, RNU6-793P, DUSP1, CLEC10A, SDF2L1, KIN,
AHSA2P, HMCN1, ARSK, CTC1, ENSG00000196114, SAE1, LINC01426, AL450992.1, LOC100422189, SLC38A9, ENSG00000234590, ENSG00000279059, COL4A2, CYP3A7, LINC01837, RFX4, BHLHE41, AC074044.1, MUC7, SEPHS1, TP53TG5, HBE1, ENSG00000250222, GLA, FAM76A,
VPS9D1, ENSG00000237166, RAB7A, HSD17B4, PCDHB3, ARHGAP35, H2BC10, DLAT, MIR3649, ENSG00000259655, VAMP7, LDHA, ENSG00000244642, CELA3B, ENSG00000282870, UBAC1, ERLEC1, CHST10, ARMC10, ATPAF2, AC104316.2, CTSL, TMPRSS13, AL441943.1, OST4,
RPN2, SLC35F2, RNU6-344P, AARS1, FHIP2B, IER3IP1, RNU6-696P, CACNA1G, LSM10, FBXL20, PLIN3, AC114980.1, SDCBPP1, LAP3P2, PAPSS2, ENSG00000255432, GALNT2, LOC105376805, ENSG00000237525, NQO2, SSX9P, ENSG00000279233, AC100814.1, ENSG00000273106, ENSG00000282988,
CIBAR1, TRIM46, ENSG00000280987, TTC7A, RNA5SP429, ENSG00000279683, GCNT1P3, SMG9, ENSG00000273270, S100G, LOC643014, ENSG00000231294, NPY6R, LAMB3, AC012564.1, MKRN3, U47924.1, ONECUT2, AC040896.1, GPRC5D-AS1, ENSG00000258611, AC087276.2, ENSG00000264575, AL353708.3, ENSG00000255819,
EFNB2, SHANK2, HDAC11-AS1, WAPL, ACKR4, VN1R92P, PDE4B, PLCE1, RPS27P27, ENSG00000233270, CDR2, LMF2, SLC25A4, MED10, RHOQ, GGH, PLEKHH1, SOWAHC, CMTM2, HLA-L, ENSG00000267582, LINC02684, RC3H1, ENSG00000272677, COA4,
ABR, LOC101060199, SLC4A1, SIRT6, DAND5, PPFIA3, CAP1P2, BLNK, MAZ, RNU5E-1, SCRN2, C1QTNF3, WFDC2, AC016876.3, ENSG00000220585, POLRMT, MAPKAPK5-AS1, SUCO, SRRM2, MST1L, ZNF513, KIF6, AL158211.2, COPS8, RPL18AP7,
FAM110B, LINC02980, G6PC3, ENSG00000232098, AC005785.1, ZSWIM9, SLU7, ENSG00000234617, ACTR1A, IGHVII-33-1, MRPL9, LOXL2-AS1, AKR1B15, PSMD9, NXT1, PIK3R1, ENSG00000243349, ENSG00000267533, GFRA2, SACS, OSBPL9, SNORD45C, POGLUT1, ZKSCAN7P1, NRBF2,
NOC2L, MYH9, MED9, TP53I13, ENSG00000259334, PYCR1, HCAR2, SDSL, DNTTIP1, SNORD105, AC020765.2, PIN1, ENSG00000225402, SMPD3, ENSG00000255122, AC006967.2, ZSCAN31, FGG, ENSG00000273249, CREBZF, PLPBP, LINC03062, AC074131.1, ANAPC15, RNU6-384P,
CDH23, RMI2, JADE3, XPNPEP3, LOC112268136, CPSF7, AC090948.2, GIMAP4, TGFBR3, MIR4513, LYPD3, CCDC9, AC067817.2, SPTB, PLA2G4C, HELQ, NDUFA6, CGNL1, MBNL1, PECR, ATMIN, STAG3L4, TPH1, ENSG00000233820, CCM2L,
IPO8, PPIAP84, SRRM1, ZMIZ1-AS1, TAF13, AC124784.1, PRCC, CTDSP1, PARL, CLCN5, LINC03121, MAP2K2, SORBS1, SATB1, AKNA, AC138207.4, PUF60, CYB561D1, YIF1B, BUB1, LDLRAP1, NID2, AC009271.1, MIR34B, TOP3B,
ENSG00000262801, RNU6-320P, GATA6, ENSG00000214244, MMP24OS, UBE2Q2P6, ENSG00000276214, RAVER2, AL355303.1, ENSG00000259132, AL136141.1, SNORD12, CNKSR3, ABCC2, POLL, ACOT1, PCDH12, LOC105373974, ACAA1, ENSG00000226822, ENSG00000279600, ZNF793, GPATCH3, ENSG00000276897, SH3TC2,
HSPA4L, FARP2, CCDC87, RNU6-539P, EFCAB11, CGREF1, KLRC2, STAM2, TAOK3, ZNF224, R3HDM4, DIAPH2, ETNK2, CXorf58, RN7SL391P, AUTS2, RNU6-970P, TIRAP, AGFG2, SNAP47, CSRNP3, ACAA2, IL20RA, ENSG00000188850, ZNF580,
ZNF593, ASPHD2, CCNB3, LY9, CDK20, LINC01778, ENSG00000250629, RN7SKP130, TCIRG1, SF3B1, RPRD1A, MYMK, TCF25, RHOBTB2-AS1, DMTF1, HABP4, ENSG00000278736, PHGDH, ENSG00000267287, TRAPPC12, RNA5SP44, AC087190.2, MTCO2P8, CRLF1, ARF1,
PLEKHG4, KDM5D, NAV2-AS3, SPG21, SRARP, RNU6-304P, FCHO1, ENSG00000260976, F11, LRRC74B, DCTN4, NDUFB4, RFK, MED7, DNAI4, RIGI, RN7SL12P, LMTK3, AL031733.2, ZMYND12, CWC25, AL596247.1, RSKR, ENSG00000233565, ARMH1,
MYO3B-AS1, RAD51AP2, AC022858.1, LSM1P2, AC242426.2, CD99, RNF182, ENSG00000241738, LSM6, SLC22A23, TJP1, HSD17B1P1, CBLIF, LINC02093, FOXJ2, ENSG00000272693, TMEM116, SUDS3, ENSG00000280439, ENSG00000278778, SHD, RNA5SP372, TMPRSS11F, DTNB, ENSG00000258285,
PLEKHM1, RNF150, IQCJ, LINC01163, MINDY2-DT, RPL26L1, SYT9-AS1, ENSG00000244668, C1orf174, FHIP2A, FGFR2, RPL6P1, LPIN3, AC005972.1, AC025465.1, AC020914.1, KATNIP, TGFBR1, RHOU, AQP6, LAMTOR5, TMEM82, RN7SL774P, MSL1, AC093152.1,
SNAP23, ERVMER34-1, PAWRP1, GRAMD2B, RAC3, ENSG00000277465, SULT2B1, ZW10, DLX4, ENSG00000273628, RBM34, PPIAP30, AC010761.5, LINC01003, ENSG00000279925, SLC16A3, CIAO2A, ENSG00000214121, GON7, LOC124900291, LOC100422453, AC127024.2, ENSG00000248986, DDX54, NDUFV1,
ZNF260, LINC01126, TMEM128, ACTR6, RNU7-148P, ENSG00000213711, SLCO2A1, SMARCAD1-DT, RNA5SP210, RNU4-47P, CRISPLD2, TRAPPC14, KBTBD3, PTS, CYMP-AS1, NCSTN, ENSG00000227508, IRAG1, GSTK1, AL080276.2, NFKB2, TSG101, RAD51B, MOSPD2, ATP8B1,
LINC00560, MIA3, PFKM, SHMT1, UQCRB, CDS1, CIB3, ADD2, VMA22, Z93241.1, MIR345, NEIL1, OSGIN1, CCL3, CD8A, TAS2R64P, SLC33A1, TBL1XR1, TPT1P3, MXRA8, MELTF-AS1, MIR3155A, RPL3, LOC105379230, HPS5,
ENSG00000250202, ADGRD1, ENSG00000280178, PELP1, ENSG00000231793, ENSG00000266561, ENSG00000276089, MTRF1, ENSG00000255182, RNU6-794P, C15orf40, MRO, LRRC28, FLOT2, ENSG00000253799, AL020994.1, DPM3, ZNF780A, OGFR, FKBPL, NME2, RNF43, TEAD3, AP001116.1, PPP1R8,
UNC93A, PDPR2P, ENSG00000255760, USP8, ARL6, ENSG00000230091, CA5BP1, LOC102724511, ITPRID1, LACTB2-AS1, ALKBH8, PLXDC1, ENSG00000239911, ENSG00000239332, NSUN6, AC023302.1, AL139316.1, BDP1, ENSG00000255234, PPP4R1, HDHD5, LOC105375781, AGAP1-IT1, MIR7850, MIR6078,
SQLE-DT, PDSS1, MIR100HG, Vault-3, STXBP5, RNU6-1232P, MZT2A, ENSG00000279086, RASGRF1, CCDC88C-DT, AC008895.1, ASF1B, LINC01375, MVP, OAZ1, AMIGO1, ENSG00000236960, CA14, VPS8, SBDSP1, DIAPH1, SUSD3, BAZ2A, PAX8-AS1, ZNF674,
SERTAD1, MCC, ENSG00000271980, NSUN3, ADGRE3, MICU2, RPL36A, ENSG00000263798, PSMD14, SLC35B4, ENSG00000233511, CEP164, KANK4, CLEC11A, AC016687.2, NANOS1, ENSG00000231931, DNAAF2, ENSG00000224311, SNRPC, SLC39A7, AC015849.3, ENSG00000250940, C5AR1, MIR4521,
ENSG00000258774, RNU7-1, RPL35, ENSG00000231160, EAPP, CXCR2, PCBP2, ACO1, OR10Y1P, ENSG00000251435, AL590068.2, TTLL11, STT3A, COG7, CD38, ENSG00000234026, ZNF888, TM9SF1, PLEKHJ1, ZFAND2A, RNU6-1106P, MED24, STOML2, ENSG00000233456, ENSG00000276828,
MIR643, SLC5A6, RAG1, WASHC2A, CFAP206, RNU6-1035P, ZBED3-AS1, SLC25A27, RN7SKP152, WT1, AP002360.2, HARBI1, TSR3, ENSG00000227028, EEF1AKMT3, ENSG00000224263, IKBKB-DT, DHTKD1, ENSG00000253841, LOC124900541, SLC31A2, VPS37D, SCNN1A, ENSG00000256353, ENSG00000197536,
AC009097.3, P3H2, TMPRSS11BNL, RN7SKP190, SERAC1, FDPSP9, LINC01270, KTI12, FAM8A1, ENSG00000142539, ENSG00000251148, ENSG00000232486, EID2B, POLD1, AC145285.3, ADAM20P1, AOPEP, SKP2, AL157359.1, MIR3913-1, AF181450.1, MIR4675, ITGAM, RPS17, FAIM2,
MIR222, LINC02090, DLG4, AC079949.1, PPP1R10, LINC01140, RN7SKP134, TAPBP, ENSG00000271576, CCDC63, SNORA36C, AL021878.2, ENSG00000280266, ENSG00000242598, TMEM223, BBS9, ENSG00000267375, RN7SL448P, CCDC144A, GAS2L1, MIR4276, ENSG00000186854, LINC00278, UGT2A3, DTWD1,
AP3S1, AC104653.2, MIR762HG, TIMM29, ENSG00000279621, ENSG00000228231, LINC02541, CLVS1, LOC102724159, AP005131.4, ENSG00000267595, AC097724.1, ATG10, JARID2, ENSG00000214067, AC011840.3, TRMT11, ENSG00000232024, HSF2, TMA16, ENSG00000252249, CFD, PNMA8B, ENSG00000118976, RNA5SP31,
LOC100505942, FASTKD5, GPNMB, ITPKB-IT1, CALB1, ENSG00000248121, AL008729.2, AC068790.5, PEX7, CPSF2, ENSG00000224556, TMEM245, MORF4L2, AP001432.1, ENSG00000253666, POU2AF1, AL020996.1, STX10, TOP2A, LOC105378464, POLDIP2, RNU5A-5P, AC138123.1, RNU6-1152P, LINC02556,
ADNP-AS1, STOX2, FOXJ3, CARMIL3, CHMP4B, ZBED6, BTG3, PCCA, CNNM3, LINC02235, NSL1, TRAJ53, HDAC8, MTHFS, SLC2A9-AS1, TNFAIP2, ENSG00000258153, LINC01609, WWC2-AS2, MKLN1, SKIDA1, ENSG00000228791, TTC14-DT, PSMD7-DT, AC103691.1,
PPEF1, HOXA3, GSPT1, ENSG00000260877, VASP, CCDC68, ANGPTL4, ATR, ATP13A4, RNA5S17, RPPH1, RNASE7, LOC100421173, ENSG00000236828, ERH, VN1R13P, STK4-DT, AC097518.1, ENSG00000203546, C2CD5, FABP3, TSEN34, PKD2, DKC1, ENSG00000276418,
DDX59-AS1, AC007114.2, EIF4BP5, C10orf90, LPCAT2, GTPBP4, ST18, ENSG00000236115, LINC00971, TYMP, SNORA33, ENSG00000229647, ENSG00000229401, RSBN1, GSR, PPP1R15B, GOSR1, C1orf162, FSD1, MAN2B1, GTF2I, ENSG00000187481, TACC3, RLIM, PTGES2,
ASB4, ENSG00000283553, AC104187.1, URGCP, CCR2, SMARCAD1, PHC1, DNAJB14, FADS6, ENSG00000267174, ENSG00000261353, ADD3-AS1, ENSG00000225969, TMC7, AC110769.2, TMEM139, AC084030.1, EWSR1, FAM234A, RASSF4, MRFAP1L1, NDUFB2, GLYATL3, RIPOR1, ENSG00000250249,
MIR645, TWSG1, AC063965.1, GTF2E2, KMT2E, RICTOR, MIR1915, FCGR3B, NUDT16, SLC37A2, DCBLD1, COQ10A, NUPR1, ENSG00000276520, AL513285.1, RCE1, ENSG00000249057, PDE4D, AC078802.1, CDC26, AC005381.1, AC125603.3, SEZ6L2, RNU6-465P, RNU4-1,
PPEF2, MIR1538, ENSG00000244560, AMOTL2, HNRNPA3P2, FGFR1OP2, DHRS13, MGAT4EP, KCTD18, TTC39C-AS1, USP6NL-AS1, YAE1-DT, AP000855.1, AC027018.1, TBX3-AS1, LRRC37A15P, GSDMB, PFDN4P1, ZBTB22, LOC124902923, ZNF343, RN7SL824P, ENSG00000270607, TMEM254, LOC100996660,
PCDH20, FLVCR2, MESTP3, SNX19P4, LOC124901509, TNS1, ANXA2R-AS1, LSS, GUCY1A2, RAB8B, ENSG00000264845, CEP290, SPICE1, MRPL52, SPOCK1, AC106037.3, AC011498.1, TMEM69, IFNAR2-IL10RB, CFAP144, SERHL, AC105206.1, ETV3, HDAC9, VSIG10L,
RNA5SP144, CXXC1, AC025773.1, CDH1, AC126696.1, FAM76B, ENSG00000279306, ENSG00000260281, POLE2, FO704657.1, RAB11FIP2, MAD2L1, GOLGA4, RNU7-25P, TRMT13, DDX1, LINC03050, LRRC45, CSMD3, RNASEH1P2, SYPL1, SH3KBP1, ENSG00000235084, MRPL36, NR4A2,
CDC20, RMI1, ENSG00000242797, LOC105375303, AC015712.7, RPL7AP40, RNU6-430P, PALMD, ENSG00000267352, BDH1, ZNF148, ENSG00000231525, LINC01093, C11orf71, DYSF, AC009063.1, ENSG00000261553, ENSG00000243828, RPL7P60, ENSG00000272801, SLEAR, GRM2, ENSG00000255790, AC005332.1, CORO7,
BNC2-AS1, WDR59, ENSG00000278215, EPB41L4B, BPI, ATP5MF, MAPK13, AL158835.2, PAK2, WDR3, RBBP6, TBCEL, AC005329.2, TBC1D14, AC002553.1, CHGB, AC105271.1, AL356859.1, IL17D, CFAP57, MIR300, RN7SL165P, XIST, AC006483.2, ENSG00000283411,
RNU6-313P, TRPC6P8, PACS2, IDH2, ENSG00000249898, SNORD36C, ESM1, ST3GAL2, RINT1, ESPN, CEP250, GLDN, ITGB3BP, NOSIP, AC130343.2, ENSG00000280140, ENSG00000223768, LOC651644, CENPE, RPL9P12, ZFP64, SSTR1, TUBGCP3, BRD3OS, RNU6ATAC29P,
ENSG00000272057, RHOBTB3, UBAC2-AS1, RCC2, RAB3IP, TMPO, MIR3202-2, ZFAND2B, ADGRV1, NPAT, ENSG00000226972, AC013731.1, UTP3, TRIP11, ENSG00000228917, PLXDC2, FRG1-DT, ASB10, MIR4752, SLC2A14, DDX49, CEP41, LINC02577, CYP4F26P, AL357552.2,
QRSL1P1, NBR2, BLACE, ZNF687, TFF3, POLR1F, PRR5-ARHGAP8, TGIF2, RCCD1, OARD1, RAP2C, DDX3P2, ASIC4, SEPTIN11, AC005332.6, ANK3, HIGD2B, AC011352.1, MIR130AHG, ENSG00000235782, CFLAR-AS1, GPR107, AC103952.1, AL117378.2, RPL34P18,
PEX11B, ENSG00000283563, ATRNL1, CAVIN2, KLHL17, AP003064.1, CHST9, ENSG00000256098, ENSG00000234041, BMS1P4, RHOT2, ANKRD13D, ACSM2A, ARHGAP29-AS1, CPNE4, ENSG00000249773, ACVR1, AC008914.1, MIR651, SLC22A31, SNORD50B, ENSG00000220131, RPL37A-DT, PRUNE2, LINC03040,
AC018730.1, RPS26P21, FMNL2, SUGCT-AS1, DDX20, STRN, GTF3C2, RASGRF2, EIF1AXP2, LOC122526780, OLFM2, SH2D3C, IFT81, RBM25, RBM22P7, MIR4257, SNU13, THTPA, MINDY1, HEXIM2, ZNF37A, AL022157.1, NALCN-AS1, NMRAL2P, LEF1,
AL355803.1, CDH12, TRIM69, CLPTM1, YIPF5, SBF1, EIF4A3, GNB1L, RERGL, ENSG00000267598, TANC1, TENT5B, ME3, AC061961.1, CELF6, PDE7B, RNU6-105P, CCDC69, AC103591.3, ENSG00000166272, ENSG00000253429, ENSG00000260724, MIR27A, NSMCE4A, ENSG00000232063,
ENSG00000213061, PRPSAP1, ANKAR, DDX6, LINC02539, ENSG00000225975, AC004854.2, CRISP3, MCAM, IDI1, KRT73, AC010205.1, SVBP, AC007950.2, TNFRSF10A, GADD45A, RN7SL357P, PDRG1, ODAD2, SAXO6, GGA1, AL157400.3, DSEL-AS1, SPAG8, ENSG00000227397,
LOC124904154, AC112907.3, ZNF286A, ENSG00000265401, BAIAP2, SAMMSON, AC010132.4, SERHL2, HYKK, RNU6-204P, ENSG00000255105, ARHGEF38, H2AX, RBMXL1, H3C7, PFDN1, CPAMD8, LILRB1, MTND5P12, S100A4, SNORA73A, OTUD5, VOPP1, SCAANT1, GPR199P,
HILPDA-AS1, LNCMB1, TECTA, BLOC1S3, PUS3, QRICH1, CFAP20, ENSG00000270846, HSPE1P27, TRAM1, SELENOI, KCNMA1-AS1, MTCYBP10, TMEM87A, PPDPF, AL359636.1, NEK9, GNB1, TRIM22, THAP9, MYH14, AC092125.1, C19orf85, NBPF15, LY6G5C,
AC015540.1, MCCC2, VWA5A, THAP7-AS1, AL160313.1, CAMSAP3, FADS2, ENSG00000223745, ENSG00000214289, RNU6-1309P, TIMM8B, GLG1, RUVBL1-AS1, OGT, PTPRN, BRPF1, LINC01551, OSBP2, ABCF1, FCGR2A, ENSG00000272556, MRPS18B, CDKN2AIP, F13B, CEMP1,
ENSG00000064489, MAP4K4, VPS26A, RMC1, RNU7-54P, LINC01968, PTRH1, AC007463.1, HOTAIR, ENSG00000282834, BRICD5, TMEM138, GNG7, GLIS2, SARDH, ZNF160, DIP2B, LINC01465, FRMD7, SLC60A1, PDCD6IP, AC018653.1, PMEL, PHLPP2, ENSG00000280291,
ZNF969P, POLR3D, PPM1F, TREM1, SNORD20, TM4SF5, NAA10, MAP3K1, FAM222B, RBM48, PPHLN1, PHLDB1, WDR41, AC010451.2, HMBOX1, FCGR1CP, MTMR9, ENSG00000251624, CLDN24, XRRA1, PARP8, AL139124.1, ENSG00000234174, SEC14L1, NDUFS7,
AC063962.1, IL20, ENSG00000269107, LOC124906195, KCNQ1OT1, MTCO1P12, ZNF680, CATIP-AS1, MTG2, SEPTIN7P12, TTTY14, FAM187A, SSR4, TTC4, AC004832.4, FSCN1, LINC03016, FAM135B, PPP4R2, AP001496.2, PPIAP51, PPP1R1A, AC010761.3, KATNAL1, RNU7-74P,
SOCS6, RAB39A, WDR5B, PPIL1, RAMAC, DLGAP1-AS6, LINC00427, EBF4, PATJ, CCDC14, UBE2Q2P2, AC017104.3, CCDC183-AS1, EDAR, DNAJC3-DT, CELF5, CRK, LINC02482, GAREM1, ENSG00000255222, LOC100422274, PSMD8, TSR1, SIM1, SPATA2,
ENSG00000226747, AC022007.1, ENSG00000258895, ENSG00000176933, RDH12, LINC01436, QTMAN-AS1, ARTN, POC5, PIK3C3, CLMN, POGZ, ATF5, RPL10AP2, LOC101927434, RAB18, SDHB, FARS2-AS2, IFI30, SAR1B, RN7SL210P, TRAJ4, ENSG00000280304, ENSG00000260860, MREG,
ATP1A1, AC080078.1, SORBS3, XRCC6, ENSG00000196951, ENSG00000272734, IFI27, AC012645.2, DIDO1, IGLV2-8, CFAP53, ENSG00000279917, MTMR14, GFOD2, SNORD36A, RPS28P5, ENSG00000240131, KRT16, ENSG00000196295, ENSG00000235416, MAP2K7, ACACA, FBXO46, TMOD2, AC112220.2,
AC012560.1, ARMH3, PIWIL4, FDFT1, ANXA2R, LRSAM1, ZNF473CR, SMARCD1, LINC01251, LOC646665, LINC02026, POP1, AKR1B1, CDYL-AS1, FBXW9, FER1L4, TMED1, TBC1D8B, STIL, ZCCHC10, LINC01455, FLT3LG, RN7SL132P, SERPINB8, ARF6,
ABRAXAS1, MTR, CR1L, NOP16, CCDC57, HNRNPA3P15, DUT-AS1, GPR108, AKAP3, CCDC24, RAET1K, MCFD2, MALRD1, IGLV3-10, TMEM154, VIPAS39, HACD1, AC011601.1, LYAR, CCDC126, AL162713.1, DUS4L, ENSG00000236121, GUK1, ENSG00000266973,
COQ5, ENSG00000270330, TENM4, MYOCOS, RNU2-65P, UPK1B, SIVA1, ATP6V0A2, ENSG00000270811, AC087500.2, ENSG00000232480, AC007493.2, ENSG00000254786, MIR6867, ARID1B, ENSG00000271784, NOC4L, FBXW10, ENSG00000259229, PATZ1, PDE4D-AS1, TRIM4, SCML2, GATA6-AS1, RN7SL484P,
ENSG00000267653, CYP1B1-AS1, CIMIP5, PRMT1, EEF1A1P23, LOC124902709, LRRTM3, RPS3A, RN7SKP75, AC015795.1, IQCK, ENSG00000259557, MIR3941, CBFA2T2, AC069185.1, LMO7, ENSG00000219375, PLA2G1B, FMC1-LUC7L2, ANKHD1-DT, CLRN1, GLTPD2, AL137060.3, BCAM, ATP5MF-PTCD1,
MIER2, POLR3GL, SLAIN2, PRKY, NIFKP1, LINC02464, DNMBP, CDYL, RPSAP42, NAMPT, RAPGEF2, SUB1, VWA3B, HSPB8, EIF2AK4, CFAP119, TOR1AIP1, FAM81A, SLC38A12, GDPGP1, SIRT7, APH1B, PTPN1, ACOX1, MKRN1,
TENM4-AS1, CCND1, RBPMS, VTRNA1-3, RPRM, PRPF31, CNKSR1, LIN54, ZCWPW1, CELSR2, ZNF253, TCAIM, RN7SL692P, ANGPTL7, HSPA9, PSIP1, ENSG00000278922, GNG5, OLIG1, SRD5A3-AS1, RELT, CCDC7, PIK3CG, RNU6-1226P, TARBP1,
ARSF, LSM4, ENSG00000273356, MLLT1, RNF31, C20orf96, PCBD2, ENSG00000253869, ENSG00000214546, CMTM8, EXOSC6, MSR1, ENSG00000280042, LETM1, CD47, RNU7-61P, AC051619.6, AC013726.1, ARID3B, AC068888.2, BIK, TEDC1, ZNF761, ATG16L1, GADD45B,
FBRSL1, TBCCD1, LINC01664, CSTA, KLRC1, ENSG00000227775, ADAM28, NFS1, AC121338.2, DARS2, AL669970.2, POP4, ZNF581, ENSG00000280392, ENSG00000256982, FAM162B, DEK, AC126763.1, PIBF1, UTP6, U73169.1, NMT1, ENSG00000200814, ENSG00000264659, RNU6-1276P,
RBM44, TOP3A, AL008726.1, DPM2, ADAM11, MED23, ENSG00000214900, ENSG00000257545, MED22, GLRX5P3, MEIKIN, EFCAB14, MBL1P, RPP25L, AC245014.1, AC090912.1, COX15, SLC24A4, ENSG00000225194, CNKSR2, LOC105376892, CYB5R1, LOC107985380, IL10RB, AP001160.3,
ENSG00000216360, TPD52L1, DEMA1, ACADM, MAP3K8, E2F7, LLGL2, ZBTB11-AS1, HLA-E, YTHDC1, ENSG00000267385, VANGL1, RNF123, CNOT1, MIR1470, AC091493.1, ENSG00000254842, EOLA2, ENSG00000229766, SOX18, KCTD2, MIR4435-2HG, RPL21P7, KATNAL2, ENSG00000105889,
GPCPD1, RNY1P10, ORMDL2, STK24, KBTBD11-OT1, ENSG00000279362, SYT5, RNASE2, NAGLU, MIR15B, SAG, QTMAN, SH3BP5L, ENSG00000229016, ATG12, ENSG00000262333, PFKFB3, CPPED1, SLC13A3, ENSG00000272721, HMGB1, NECAP1, NEDD4, DOCK4, AL358790.1,
CLN3, RNA5SP442, MSI1, DERL3, ENSG00000237154, RAB29, ENSG00000278934, RN7SKP46, PVR, GP1BA, OXTR, IL27RA, PWWP2B, RGP1, TTLL6, CADPS, MIR3142HG, ATP11C, AC004584.1, AP000470.1, ATF3, KAT8, MFAP2, C6orf58, C4orf33,
DACT1, MYO18A, CANX, IP6K1, METAP1, PHF12, ALDH1A2, PDPR, PPM1H, CLINT1, RDUR, ENSG00000214264, ENSG00000279901, WDR46, AL139246.5, ENSG00000267676, SAPCD2, AC005393.1, LENG1, ENSG00000276784, YWHAZ, ENSG00000255073, UBE3B, ZBTB26, PLGRKT,
CFAP276, PRKAG2, ENSG00000187952, SLC25A28, JMJD8, METTL5, DNMBP-AS1, ZNF710, ENSG00000247317, CDC34, ENSG00000275395, ERCC6, ENSG00000282742, COQ8A, ENSG00000229097, COL17A1, AC073896.4, YWHAB, HERPUD1, GOT1, STRADA, FBXO5, AFAP1L1, ZNF10, GBA1LP,
ENSG00000227304, ENSG00000225813, LUC7L, ENSG00000260156, SGTA, NEURL1, SERPINB4, CREBL2, IPO4, QRICH2, ENSG00000260537, GRINA, ENSG00000226803, CTTNBP2NL, SNORD52, TRAJ23, SRP54, USP32, UBA7, RREB1, AL158801.3, NORAD, PPP1R27, NCOA4, PLCG1-AS1,
ENSG00000230980, UFM1, ENSG00000224671, SELENON, MTUS1-DT, AC092279.1, ENSG00000274884, UHRF1, ENSG00000237557, AGK-DT, CCNYL1, NFIA, CNN3, NEUROD4, TXNIP, GTF2A2, NQO1-AS1, USP44, AL117335.1, ENSG00000268643, EXOSC10, ENSG00000275012, ABHD10, CYP7A1, PTCD2,
GGT7, UQCC6, CTR9, ZNF629, MKS1, DIS3L-AS1, PRC1, AL121902.1, HEPH, AKAP2, PIGO-AS1, ENSG00000273763, SNHG17, COPS7A, ENSG00000251015, H4C1, LINC00528, ENSG00000249141, ATP5PDP1, RAB11FIP4, ENSG00000272053, CDKL3, ENSG00000229228, KDELR1, C19orf38,
SNRPGP20, SOX1-OT, CRIPT, LINC01354, WEE2P1, AL353771.1, ERGIC3, ENSG00000254313, RNU6-752P, LINC01128, TRPT1, MYH9-DT, ARID2, ENSG00000235483, AC019080.5, AP003068.1, ENSG00000232606, QRSL1, EPCAM, SLC2A6, H2AC6, KIF18A, LINC02209, IAPP, ACSL5,
AC004231.3, PLSCR4, MEF2C-AS2, FAM162A, BOD1L1, ENSG00000279374, CD5L, ENSG00000236153, MIR4287, KLHL22, PPFIBP1, MCU, PCAT19, SAP130, RCOR1, ZNF721, ENSG00000264296, DNAJC3, SRRD, RNF212, GARRE1, PPT2, ANO3, AMBP, CTHRC1,
R3HCC1L, RNU7-111P, ENSG00000260991, SP8, RPS16P8, ENSG00000236307, PLPP5, AC130324.1, MAP1LC3B, HDC, ENSG00000146147, HPGD, BEAN1, CXCL6, ZNF622, NR1D1, AC008149.1, GPRC5C, IGFBP7, DDX11L10, FZD9, ARID5B, ZNF23, MAGOH, POLR1G,
ADIPOR2, SPA17, NR1I2, GPAA1, PDCL, AC020743.3, NYAP1, SEC61G-DT, PTX3, TMA7B, ENSG00000258691, HSD17B1, LINC00466, ENSG00000224727, PHF19, PRADC1, AC007879.3, MOSMO, ENSG00000271486, ENSG00000255121, FBN2, ELP3, ENSG00000220666, TFEC, OR1AB1P,
AC007349.1, NT5DC1, RNU6-900P, KRT19P6, CHMP5, ABCA1, IFT56, LINC01585, F2RL3, TRGV1, EPS15-AS1, SDAD1P1, ELMO2, PTGER3, ZEB2, OLAH, IFI44, PCDHA5, PPIAP46, DENND6A, CUL9, NR2C2AP, METTL13, TUBG2, ZNF500,
NICN1, MCUB, PNN, PTBP3, PTX4, SCNN1D, CDH24, ZNF33B, RPL32P27, MTREX, AC117386.2, SAAL1, SIN3B, ARSH, ENSG00000237888, VPREB1, ASH1L, AC009558.1, KLRG1, ENSG00000226523, LINC02404, PPL, HOXA5, AL162311.1, JAK3,
UMLILO, ENSG00000225264, TBC1D17, AC102953.2, CAPN14, CRLF2, KIF1C, NLRP1, PRKACB, MDM4, UGT1A12P, OPN4, ACBD4, LIPT2, RNA5SP531, MPDU1, INO80C, ENSG00000263620, VARS2, VCAN, CRIM1, LOC105370792, SKP1, ENSG00000259389, AC010504.1,
ATF7IP2, SEC24C, MBD2, SNRPA1-DT, ENSG00000232874, NKX2-1, FANCB, MRPL44, CDC42BPG, KICS2, EIF3A, ARHGAP33, ZNG1F, UNC119B, UNC93B8, RN7SL154P, GRN, AL391069.3, NSMAF, ENSG00000279840, SACK1H, ZNF532, ENSG00000228398, UFD1, OR52E5,
LINC00229, ACVRL1, ENSG00000214869, RIMKLB, ABHD3, SRCIN1, LOC124900432, LOC124900324, ENSG00000217643, MEGF9, MMRN1, TIA1, AC010519.1, AC026356.2, ENSG00000269243, MIR3158-2, DRC1, ZNF417, CYP19A1, ENSG00000251235, OMA1, ENSG00000141979, TRPM6, ANKRD28, PPCDC,
BTF3L4, SUGP2, SIK2, ENSG00000255221, BEST3, ENSG00000249433, TTC39CP1, LINC02352, BCAT2, TRPA1, NELFB, FAM135A, AC106795.3, DVL3, ZNF548, PPP5D1P, RNVU1-27, UROD, PPP2R2B-IT1, MIR6871, ENSG00000271343, HPCAL1, C8orf33, COPB1, ZDHHC20,
SIL1, ENSG00000255439, RPRD1B, ENSG00000228234, ENSG00000250159, RPS21-DT, COX10-DT, BTBD2, AEBP1, AC073610.2, CSPG4P13, VIRMA-DT, ENSG00000271350, AC004837.2, GALNT3, KIF7, LTB, MBLAC2, SLC30A10, ENSG00000276991, ENSG00000282358, BRSK2, TNFSF15, LINC01239, ENSG00000213204,
ENSG00000258754, MEIS2, ENSG00000253330, ZNF225-AS1, LINC01932, AC020612.3, PRKAG1, THRAP3P1, MRPL24, AC023509.3, AKAP11, SGSH, ENSG00000222604, RSAD2, ENSG00000249209, LINC02754, AL590822.1, ENSG00000282024, RN7SL350P, ENSG00000276030, ANKFN1, NBN, UBALD2, FKBP2, RNU6-1017P,
ANXA7, NDUFB7, SEC16A, GPX3, ZMYM4, AC020900.1, MAN2A2, SACK1C, DDR2, SOS1, ENSG00000268186, AC008808.2, VSIG10, RNU7-77P, LINC00964, EMBP1, LINGO1, ENSG00000251484, C16orf89, NIPA2, ENSG00000279520, AC003682.1, PGM5P2, AC025475.1, STK11IP,
HSPE1-MOB4, CDK2AP2, ENSG00000278577, NDUFAF7, MTERF2, PARP4, MIR3189, MADD, AC090772.1, EPC1-AS1, ENSG00000258168, CC2D1B, ANGPTL2, ENSG00000230515, DNASE1, ENSG00000260451, OR5AZ1P, LINC01152, AC009087.1, RAD18, AL121944.1, MUSTN1, RNF207, NEK10, SMIM13,
AC087749.2, RNU6-887P, MEX3A, NCKIPSD, CTBP1, ELOF1, EHD3, ENSG00000278451, LRP1, LOXL2, ENSG00000273259, RPL10P7, TP73, GPR157, ITM2B, ENSG00000237601, LSM8, SNORD70, KLB, ENSG00000224238, AADACP1, CT75, PA2G4, EDRF1, PABPC4L,
ENSG00000228065, ENSG00000256950, RNU1-142P, MCF2L2, IGLC2, ITGB8, PPP4R3B, LIN52, PDC, JCHAIN, MRTFA-AS1, TOM1L2, CPTP, PFKFB2, METAP1D, MMP2, ZFYVE9, ABHD12B, PARP3, GNG4, NHLRC1, AC135050.1, RN7SL452P, CTSD, ZNF124,
HMG20B, HMGCL, PSPH, SLC14A2, LINC01275, CTSH, NLRP7, ENSG00000277599, LINC01558, PRIMA1, AQR, AUH, FLJ46284, MARVELD3, AXL, BMP4, AL121985.1, ENSG00000151067, AL031118.1, ST20-MTHFS, IL6, SNORA31, SENP8, ACTR5, ATP6AP1-DT,
PRADX, HOMER2, ENSG00000232848, LRRK2, ENSG00000246560, HYAL3, ZNF283, LINC02173, RNA5SP501, MYO7A, AC079322.1, TUFT1, GUCY1B2, ENSG00000259815, DDX42, KIAA1549, BCORL1, GBE1, LINC01526, RYR1, C10orf55, SGO1, HMGB1P7, AFM, LOC124909425,
CPA1, RPS17P3, CCDC149, TBC1D4, AC007834.1, SCUBE1, HIC2, LOC124905170, MPHOSPH10P1, AC022144.1, ENSG00000223847, AL512598.1, LGALS8, CCS, RFC2, LOC124900516, C1QA, RPL21P92, MIR4744, SLC22A9, AOX2P, ENSG00000280671, OTULINL, ENSG00000236939, PCOLCE-AS1,
FAM227A, ENSG00000250906, SNORA6, NOL12, SPTLC1P3, MARK4, HTRA2, BRAP, ENSG00000277922, TRMT10B, TRIM68, OLIG2, ADGRL1, TSTD1, TMEM18, PLA2G4C-AS1, HOMER3, CHD2, DNAJA4-DT, DCLRE1C, OTOGL, SEC22B, PRLHR, RPL21P40, SLC7A6OS,
RNF41, SLC35A3, MTX1LP, AL133492.1, RGS1, ENSG00000250612, ATP11B, CLDN12, AC242988.1, ENDOU, DESI1, GOLGA7B, ENSG00000249689, RPS19, LILRA2, RIMOC1, KRT18P61, VN1R67P, ENSG00000258668, MAP3K11, SLC25A17, GOLGA7B-DT, RGS13, AC124861.1, AC011374.1,
ENSG00000174840, MDK, C14orf93, PDE11A, NEB, FCMR, COMMD7, FGF7, ELOB, KLHL10, UTY, FLJ38576, ADGRA2, IQANK1, SELENOF, ENSG00000267416, CPLANE2, ENSG00000231916, RBKS, ENSG00000258782, AK4, HAVCR2, RERE, ERBB4, ASRGL1,
APOL1, OSBPL5, GLO1, HHAT, ABHD17C, RACK1, ZNF667, FRG1BP, RPS15P1, AC005523.1, PABIR2, LDLRAD3, AL136301.1, HSP90AA1, ENSG00000229782, PKP3, TFGP1, USP28, ENSG00000279198, ENSG00000260274, ARRDC1-AS1, PLCD1, ATF6-DT, RNA5SP426, AC026401.2,
RPL23AP66, CASP8AP2, FUNDC2, LOC124904642, GPR176-DT, DNAAF4-CCPG1, HAGHL, ZNF583, CD274, BRINP2, STXBP5L, NPNT, RNU6-1009P, LZTFL1, DCTN2, RPAIN, FEM1B, ENSG00000253396, RRM2B, ING1, PHF5A, VRK3, FKTN, REEP5, ENSG00000254879

Factor: CEBPA (CCAAT enhancer binding protein alpha)
